Transcription factor: ZNF425 (zinc finger protein 425)
Species: Homo sapiens
Database: ChEA3 tissue library, urinary
Content: genes co-expressed with the factor in samples of this tissue

Co-expressed genes (300):
SNRPD1, TLCD3B, PSPH, DMC1, GNG4, KIF18B, CA14, NOA1, METTL16, FGF22, NEK2, CEP19, ZNF620, DEPDC4, PANO1, KCNJ14, CATSPERD, HSCB, GMEB1, POLR3K, PSPN, GEMIN6, SLC5A5, UTP11, ARHGEF39,
NTAN1, CRCP, ZNF419, PDCD6IPP2, OPA3, GINS4, C12orf43, COX6B2, NOM1, AL353898.1, NUP35, DFFA, TRIM73, UMPS, RP11-266I3.1, SPRED3, ART3, SSU72, C17orf75, IBA57, SNIP1, ZNF791, RP13-198D9.4, GPR12, RP5-859M6.1,
RNF41, MPIG6B, SPATA21, ARL5C, GRK4, FLJ42102, TMEM170A, RPP14, PNPT1, METTL2B, RP11-444E17.6, DNAAF10, CENPK, COG8, RP13-130D24.1, VHLL, ZKSCAN5, TMEM108, MRPL48, SWSAP1, CRIPTO3, EMC3-AS1, TRUB2, CCDC163, STKLD1,
EXOSC2, RPL14P1, ANKRD54, ZNF766, AMD1P4, AC074019.2, NOL9, ITGA2B, KRT8P29, ISG20L2, MORN3, PROSER3, RP11-302B13.5, FTLP10, PIF1, MED28, P2RX5-TAX1BP3, EBPL, SMU1, AP006285.1, AP006285.2, WFDC8, PTGES3L, ZNF90P3, ZNF445,
DBF4B, CNBD2, NSRP1, GPN2, CFAP74, OR1AB1P, NME6, CTD-2547L16.3, ASB11, TSLIG1, HMGB1P39, RP11-1348G14.1, NUP210L, ZNF716, RP11-9E13.4, RNPS1, RPUSD3, PLCXD1, IZUMO1, ORAI2, MRPS23, CALHM1, RP11-1016B18.1, MILR1, NKAP,
RP11-570L14.1, GATD1, ZBTB8A, ZDHHC24, FCF1, FAAP24, COA7, IGHVII-30-43, AOC2, RP11-366I13.3, AUNIP, SLC25A33, CENPL, CHEK2, PLD6, LINC02210, LRMDA, LBHD1, GFI1B, SPATA33, GRK7, PRR27, BEND2, SCAMP4, DCAF4L1,
TUBD1, MTPAP, METTL2A, ARSK, PLA2G2C, TMEM192, DUSP28, ZNF554, DZANK1, CMC2, CASP6, CA5A, MDS2, SPC24, NANOG, ZNF70, TMEM17, FBXL18, TRIM41, TLCD2, RP11-58A11.2, PEX26, TSLIG3C, AC092933.4, RP11-449H3.1,
PRDX3P2, TBXA2R, IL40, DRAXIN, PUS1, SCNM1, C1orf167, SKA1, ZIM3, TBCCD1, UQCRHL, ZSCAN2, RSPH10B2, TMC1, DAZAP1, TCEANC, CCDC27, ST3GAL2, IZUMO2, STMND1, CRX, PSMD9, QTRT2, DIABLO, MYOZ3,
DNAAF8, RP11-345J4.5, DNAJC5B, DFFB, ZNF713, SEMA4F, TRIM72, HOATZ, STEEP1, DNAJC14, PMCHL1, RP11-77H9.1, PTCD1, KLHL26, POLR2D, ZNHIT3, AP1M1, AC009967.3, TTLL10, HMGB1P8, IRGQ, GTF2IP11, SETDB2, TRAPPC2, ORC6,
BPNT1, ANKLE2, SPATA31C1, UBE2Q2P2, EIF3EP2, VTI1BP4, AP3S2, AC068044.1, RP11-452G18.1, TXLNA, TCEANC2, HNRNPA1P26, LY6G5C, C19orf47, DNAJC7, CDHR4, AC010287.1, LYRM4, RP11-849F2.7, PYDC1, SF3B3, HARS1, ZNF707, CIDECP1, CACNA1A,
ZNF639, CYP3A43, AL360294.1, ABC7-42404400C24.1, RPS6P20, FUT2BP, AIRIM, DPF2, MRPS16, C2CD3, MRPL40, FUT1, ALKBH4, PRPSAP1, FEM1A, GP6, RPL7L1, EXOSC6, RP11-145A3.4, AC111200.2, ATCAY, MTND4P30, MRPS17P1, RP11-333E13.4, PRR23C,
XXBAC-BCX105G6.12, PRAM1, RBM23, RP11-597G23.1, CHST12, RP11-34P1.1, NRDE2, DNAJB6, CA6, MPLKIP, CTRC, NBR2, MED18, EPN1, ING5, SFT2D3, LA16C-431H6.6, RP11-820K3.3, LY6G5B, LETM2, AKR1D1, FCAR, TRIM59, ARIH2OS, MIXL1
